Organism: Dictyostelium discoideum
Source: Gene Ontology annotations
Aspect: molecular function
Evidence codes: IBA biological aspect of ancestor; IEA electronic annotation; ISS sequence or structural similarity

Genes annotated directly (1):
- DDB_G0277081 (hypothetical protein): enables, IEA; IBA

Genes annotated directly: enables, IEA; ISS; IBA (4):
dus1l, dus2l, dus3l, dus4l

GO term: tRNA dihydrouridine synthase activity
Catalysis of the reaction: a 5,6-dihydrouridine in tRNA + NAD(P)+ = a uridine in tRNA + H+ + NAD(P)H.
Identifier: GO:0017150
Parent terms: is a RNA dihydrouridine synthase activity; is a catalytic activity, acting on a tRNA
Child terms with annotated genes: tRNA-dihydrouridine47 synthase activity (1); tRNA-dihydrouridine20a synthase activity (1); tRNA-dihydrouridine20b synthase activity (1)
